Compound: Melatonin
Species: Homo sapiens
Database: DSigDB
Evidence: text mining of abstracts

Genes named with it (179):
- KISS1: PMID 20348459, 24980500, 20738699, 25051762, 23264769, 20002963
- IL27: PMID 23049224, 23049224, 23975342, 24553013, 24033914, 24033914
- AANAT: PMID 20653449, 23393284, 20196559, 23919438, 22998157, 20524796
- ACO1: PMID 22962855, 24035933, 24455191, 24455191, 23806752, 21397009
- IL10: PMID 21552416, 24770744, 24250513, 22074586, 21944888, 22141591
- GJA1: PMID 23889002, 23889002, 25020538, 25020538, 25020656, 25020656
- IRS4: PMID 20600146, 24846082, 22374967, 21195590, 23565768
- CEACAM1: PMID 22712496, 23524437, 21470302, 20626586, 20738756, 22782019
- IGFBP1: PMID 21984715, 21958120, 21062352, 22474474, 22370698, 22370698
- CD4: PMID 20952751, 21809621, 22023765, 21737229, 21944888, 20618451
- PGAP3: PMID 20819119, 23445508, 24959583, 23513468, 21525730, 20835889
- MAPK3: PMID 21392094, 24956284, 24499296, 20626586, 20534884, 20382690
- IGHD2-15: PMID 24980500, 19912472, 21463701, 19912473, 23500007, 24959116
- NPFF: PMID 22045661, 23264769, 22917901, 23550229, 22275511, 20484689
- OPRM1: PMID 22480975, 22136468, 23604479, 22017511, 22669721, 22753544
- IGF1: PMID 21880212, 24416386, 22541934, 21729653, 21729653, 23058019
- TPM3: PMID 20707632, 22055508, 22055508, 19963060, 22846284, 24406151
- CYCS: PMID 23880341, 20345745, 22201814, 24033352, 20130848, 22335252
- SLC6A3: PMID 22673185, 22605922, 21615490, 22447623, 19681169, 24800517
- CYP2B6: PMID 22062945, 22369716, 21397009, 23869782, 21864511
- LDHA: PMID 22994658, 22856627, 23880341, 21678055, 20870314, 21712781
- EGF: PMID 22444695, 21736875, 22532966, 24720799, 24720799, 22506987
- PRG4: PMID 19912472, 19912473, 24067648, 24616714, 23505514, 23886593
- ACHE: PMID 20450904, 22216036, 21709248, 22041172, 20191945, 19774434
- SETD2 (SET domain containing 2, histone lysine methyltransferase): PMID 22924616, 22977753, 24786921, 20449875, 23900566, 21392092
- SIL1: PMID 21670127, 20215565, 20814074, 19874874, 22378097
- RHOC: PMID 20210849, 20109269, 21565467, 24269345, 20227412, 20377855
- MTOR: PMID 24401531, 22646828, 22582971, 23363291, 21303940, 22686283
- VIP (vasoactive intestinal peptide): PMID 23288978, 20003099, 22529837, 23002916, 22378097, 24851400
- STAT3: PMID 23936817, 23483946, 21342247, 21342247, 21929682, 23796350
- GCG (glucagon): PMID 22288848, 23535335, 20345747, 22914550, 22914550, 21244480
- CA3: PMID 19955835, 22257024, 22077419, 23030129, 19475653, 21135566
- NR3C1: PMID 22079433, 19836460, 25037646, 24436377, 24436377, 23059469
- BBS9: PMID 24393215, 23245235, 23171152, 23722679, 20674543, 22284506
- DDAH2: PMID 20210851, 20210851, 20600827, 20600827, 20600827, 24268813
- IL2RA: PMID 20952751, 20378015, 20440532, 20618451, 22023763, 21232906
- PPARG: PMID 20675286, 21269327, 20449875, 20738756, 24246717, 23041599
- PPT1: PMID 21276836, 20434341, 20434341, 25052847, 23250825, 21232889
- POLD4: PMID 23237358, 22002314, 23354312, 21773809, 20678491, 22850471
- CD8A: PMID 21809621, 22023765, 21737229, 21944888, 20618451, 22023763
- MPP2: PMID 22288848, 24763871, 24117965, 22616931, 24650091, 25013953
- IL6: PMID 21854165, 20136701, 24953064, 23426900, 23426900, 22377793
- ACKR5: PMID 24780700, 20970952, 22647552, 22225513, 24447267, 23824598
- DHFR: PMID 21752096, 21752096, 23551302, 23711134, 21073520
- EPHB2: PMID 20535557, 23131177, 24008433, 22850471, 24478760, 20050989
- SPARC: PMID 21488009, 20050990, 24401531, 21373949, 23688838, 20082663
- TAOK1: PMID 22200709, 25059226, 24006943, 23824598, 23869429, 23311701
- TRH: PMID 23590508, 23895526, 21880214, 21862518, 23002916, 21108769
- SLC25A20: PMID 21861395, 24486255, 20544829, 19955835, 22537380, 22077419
- GGH: PMID 22862932, 21914213, 20370485, 23283592, 23707379, 21741545
- RAB8A: PMID 19281597, 20570337, 21262384, 22515075, 22056070, 21276836
- DDR2: PMID 22079433, 23416321, 24007241, 22570769, 23756392, 22380505
- RUNX2: PMID 22712496, 22639972, 21470302, 20738756, 24117903
- IL2 (interleukin 2): PMID 23451999, 22753734, 25023124, 21654973, 23582490, 21963392
- EP300 (EP300 lysine acetyltransferase): PMID 25000190, 22348531, 23756865, 24920214, 22335196, 23330808
- APP: PMID 21709248, 21355879, 21392095, 21373949, 20654588, 19774434
- PCNA (proliferating cell nuclear antigen): PMID 24700675, 23046602, 23889160, 20919572, 20670623, 21618440
- ARHGEF7: PMID 22331175, 21158907, 20586888, 22654792, 24239639
- NPY: PMID 23408385, 23686363, 22654849, 20626797, 22378097
- NFKB1: PMID 22295531, 20823710, 20433640, 20050989, 22647552, 20817086
- STAT1: PMID 21158907, 22225513, 21545521, 22288937, 24060108
- IL4: PMID 24732664, 24770744, 22437434, 25093714, 24991184, 24991184
- CDK1 (cyclin dependent kinase 1): PMID 23046602, 22536785, 21108658, 23470834, 21988060
- PNPLA3 (patatin like domain 3, 1-acylglycerol-3-phosphate O-acyltransferase): PMID 21108657, 23391975, 22705307, 21918578, 24751595, 20738756
- TNF: PMID 22038054, 23979727, 20136701, 21725878, 24732664, 23278522
- MRPL23: PMID 24800499, 21851386, 23444197, 19681169, 24246717, 20633106
- PER2: PMID 21199656, 20300708, 20524973, 23445508, 21525730, 22105622
- SLC26A1: PMID 22245784, 20399199, 22304528, 22846377, 22846377, 21538647
- AKR1B1: PMID 23782839, 21963392, 21320630, 21320630, 20500694, 22366762
- POMC: PMID 24003734, 22720039, 22775473, 22912724, 21880214, 21071098
- BRD2: PMID 22640001, 23981138, 21167539, 22155092, 24437171, 21311927
- CYP2C8: PMID 24825418, 22823064, 21425780, 20576063, 21830835, 23218911
- MAOB: PMID 22225631, 22225631, 21840368, 21506960, 23685423, 21554916
- TP53: PMID 24106594, 22002314, 24325731, 21406955, 22340787, 20919572
- TYRP1: PMID 21284745, 24851405, 24437171, 20210850, 20133677, 20597892
- GFAP: PMID 24365206, 24487506, 22200709, 20535557, 22846965, 22977753
- HTR4: PMID 21730015, 24328686, 23978391, 24031039, 22640220, 24314750
- SOD1: PMID 21689776, 24285446, 20704520, 21246100, 23748038, 21392093
- DECR1: PMID 22145601, 23635352, 22846377, 24072958, 23815626, 20433640
- IL1B: PMID 23677262, 23677262, 22317688, 22317688, 20374443, 20686993
- CLOCK: PMID 21187976, 24449876, 23160047, 22935429, 20686197, 21835597
- FCGR3A: PMID 20618451, 22023763, 21232906, 20565977, 20846482, 21993005
- IDO1: PMID 20609074, 23754498, 22084597, 23879623, 23879623, 23879623
- HEBP1: PMID 23691266, 24078822, 21062351, 24786921, 20609075, 22304528
- EREG: PMID 21647435, 22057142, 23948208, 24373455, 22582905, 24518867
- PAGR1: PMID 20443220, 20082715, 21362032, 22225513, 22204799, 21897225
- TAS2R62P: PMID 22823866, 21355879, 19774434, 19774434, 21538647
- REXO1L1P: PMID 22796061, 20540737, 21537923, 23522696, 21660111, 24952485
- ST3GAL4: PMID 23075723, 23217563, 19808044, 21240568, 21195590, 22445624
- RHOD: PMID 22306032, 21858901, 23584026, 24522793, 20418777, 23375594
- LPO: PMID 22451888, 20121623, 20121623, 25009581, 22841749, 21404018
- NONO: PMID 22575905, 21615259, 21615259, 20346989, 22390248, 22785160
- ICAM1: PMID 22295531, 22295531, 23110436, 20050989, 20050989, 22710394
- HTR2C: PMID 24549860, 24328729, 21999473, 24724693, 23037643, 22876742
- TCOF1: PMID 24711891, 23985544, 21062257, 21574434, 20884126, 21605163
- PARP2: PMID 25000190, 23420439, 24761983, 23110436, 22582944, 20666977
- IDE: PMID 23402899, 20402598, 23002080, 20686197, 21470302, 22335196
- BAX: PMID 24325731, 24666110, 20738757, 21665987, 23387890, 22526374
- NQO2: PMID 20210850, 20633117, 20633117, 23207065, 20399199, 20399199
- PTK2B: PMID 20155447, 22582905, 23710615, 22686283, 23276991, 20025643
- CYSLTR2: PMID 23798576, 23712359, 20211640, 22582905, 20695976
- CDT1 (chromatin licensing and DNA replication factor 1): PMID 23567273, 24548909, 22062945, 24032643, 21091766, 24920214
- ALB (albumin): PMID 24460899, 24845046, 23428588, 20363223, 20363223, 23235525
- MTNR1B: PMID 20707632, 19728077, 19963060, 24406151, 23998562, 22286214
- PGR: PMID 23102587, 24373455, 20605140, 20605140, 19897034, 22582905
- AATF: PMID 20459459, 20459459, 20459459, 22041172, 23459655, 20509005
- ASMT: PMID 20308563, 22747959, 22993998, 21615493, 21381146, 23349736
- ABCA1: PMID 20402598, 20971799, 24956284, 21328994, 20738755, 20041988
- PRDX2: PMID 24386190, 21149448, 23900566, 23900566, 24018885, 24106342
- ISYNA1: PMID 22654617, 22812624, 24613717, 20210855, 23350885, 23350885
- OCLN: PMID 22619232, 24992189, 24768045, 21529785, 22710394
- BECN1: PMID 20155447, 20210855, 24646622, 24499270, 21854445, 22582971
- MTR: PMID 22006815, 23776720, 21991843, 20701024, 20189603, 22137446
- MPO: PMID 20589739, 21073518, 22304486, 23725902, 24809006, 20704520
- SST: PMID 20370485, 23538709, 20881933, 20233310, 22532966, 22635078
- JAK2: PMID 23483946, 23796350, 22288937, 23869429, 23869429
- AURKB: PMID 21067519, 21819992, 23857055, 22348509, 23295407, 22047460
- BCL2: PMID 22982225, 24106594, 23364875, 23886990, 23564716, 23772689
- NFKB2: PMID 22382690, 23058009, 23278522, 20205557, 22545218, 23284853
- ATP1B1: PMID 22666521, 21441945, 20307147, 21404018, 22013727, 19576259
- IL1A: PMID 21461237, 23695950, 23291153, 22619232, 24659586
- INSR: PMID 24292719, 24654916, 20840603, 20187663, 21491159, 20026417
- CASP3: PMID 22541933, 24834027, 19249910, 23477595, 21118301, 20139262
- HBB: PMID 23631282, 21893693, 21988588, 23348932, 25102734, 22462755
- CILK1: PMID 24456220, 24089609, 24285446, 21649717, 22173437, 23348932
- PRL: PMID 20472772, 22525093, 19699498, 21984715, 21919973, 21070868
- CCK: PMID 20626590, 23537713, 20846152, 21081795, 21673361, 20626797
- CEBPZ: PMID 24499270, 21793897, 21355878, 22225575, 23551302, 23711089
- NOS3: PMID 20421515, 23350885, 21986892, 24116971, 24117944, 23869411
- ESR1: PMID 23543199, 20156169, 23194197, 24136418, 21062257, 22500582
- LNPEP: PMID 22788213, 20307147, 23524437, 23551402, 19576259
- IFNG: PMID 22084597, 20398224, 24385237, 20210854, 22225513, 21118329
- BMAL1: PMID 20524973, 20524973, 24449876, 20025641, 21525730, 23555281
- CXXC1: PMID 22712496, 24992189, 23524437, 20738756, 23488678, 24739710
- HERC2: PMID 21615786, 20550024, 23698757, 24117965, 22357919, 21198825
- ROS1: PMID 20384801, 23434670, 23880341, 24685826, 23772689, 24907622
- MMP9: PMID 20675286, 21354255, 22404666, 23046750, 22619232, 24761983
- SYP: PMID 20542922, 22200709, 23030129, 20535557, 20461523, 20920793
- TLR4: PMID 22768337, 22768337, 20586888, 24006943, 24006943, 24007200
- BCL2L1: PMID 24419931, 24325731, 23975636, 25000265, 24484372, 20964705
- DIO3: PMID 19912472, 23500007, 24067648, 22049681, 24851403, 23295738
- IRF6: PMID 21103056, 20450904, 21194436, 22177576, 21616633, 24613717
- PHETA1: PMID 19958759, 22225513, 21098869, 24779037, 24411181, 20210857
- SIRT1: PMID 23432678, 24112071, 20025641, 21062352, 23726949, 24032643
- PRRT2: PMID 21748275, 23295407, 25020538, 25020656, 23952810, 24628039
- SRI: PMID 19774481, 22413014, 21569251, 24157655, 22080732, 23199173
- ERBB2: PMID 20016287, 20016287, 23237593, 23330677, 21167057
- MMP2: PMID 20492444, 22404622, 22404666, 21342246, 24991184, 21167057
- RNASEH2A (ribonuclease H2 subunit A): PMID 21670127, 20535557, 22580327, 20534884, 21342246, 22959068
- CASP9: PMID 20130848, 23975636, 21497337, 24258787, 22582944, 20609072
- CRY1: PMID 20825493, 20835889, 20070488, 21771113, 22285600, 23852344
- HMOX1: PMID 21073519, 21073519, 21062351, 21108657, 20197452, 22728708
- INS: PMID 22541933, 22288848, 23285758, 21112029, 23535335, 23015324
- NPFFR1: PMID 23264769, 23596387, 24478760, 24478760, 23233850, 23233850
- GPX1: PMID 20140668, 22865586, 23479077, 23608365, 23608365, 24492496
- LEP: PMID 21112830, 22955104, 23682835, 23616693, 22785160, 24687370
- CYGB: PMID 20302852, 20576063, 24493665, 24117058, 24372004, 20033131
- VEGFA: PMID 23577303, 23473980, 21913973, 23358453, 23013414, 21293297
- BDNF-AS: PMID 24342563, 25052847, 20109111, 20109111, 20133677, 21999473
- OPTN: PMID 24118696, 22507631, 21297449, 22489607, 24915524, 23422114
- CYREN: PMID 24555599, 21700342, 20856166, 24456088, 22136735, 24123026
- NES: PMID 21269327, 24956284, 20461523, 24133551, 23375594
- PER3: PMID 22169200, 22188742, 22371527, 22240653, 19716732, 21835597
- ATP8A2: PMID 20041986, 21214627, 24612696, 24342319, 21362033, 21629741
- CRY2: PMID 20825493, 24681283, 20969518, 21771113, 20002961, 20969519
- MTG1 (mitochondrial ribosome associated GTPase 1): PMID 22134177, 21392858, 23698757, 21084061, 22770721, 22396896
- TRAPPC9 (trafficking protein particle complex subunit 9): PMID 23960341, 21626864, 24783185, 22564301, 20570449, 20207600
- HSPA5: PMID 21793897, 21303940, 21355878, 23551302, 24818755
- RHO: PMID 21228209, 22877678, 20148284, 21062354, 21721856, 22480975
- EYA3: PMID 22877678, 20434341, 21129971, 21129971, 24362257
- SLC7A1 (solute carrier family 7 member 1): PMID 20556922, 21991843, 21854872, 22865586, 23664651, 24727051
- NPAS2: PMID 21835597, 20345751, 23335987, 24402410, 24099911, 24001941
- DDC: PMID 23110463, 24433490, 24102635, 22415302, 22935823
- GCH1: PMID 21078367, 23408385, 21725499, 22462019, 20050990, 23934259
- KRIT1: PMID 20181888, 24548607, 20478436, 23895529, 22200560, 22951050
- MAPK8: PMID 24763871, 20738755, 20082663, 23396088, 21913972
- EDN1: PMID 23516871, 22109832, 22109832, 20854829, 21355878, 24628039
- NSG1: PMID 23564716, 24768045, 22369716, 23396088, 24920214, 23506542
- GINS1: PMID 24164100, 22334085, 21689150, 20939479, 22374967
